Organism: Saccharomyces cerevisiae S288C
Source: Alliance of Genome Resources disease annotations
Evidence codes: IEA electronic annotation

Associated genes (2):
- TSA1 (thioredoxin peroxidase TSA1): implicated via orthology, IEA based on PRDX3 (Hsa)
- TSA2 (thioredoxin peroxidase TSA2): implicated via orthology, IEA based on PRDX3 (Hsa)

Further genes annotated to more specific terms (1):
- BOR1 (Bor1p)

Disease: corneal endothelial dystrophy
A corneal dystrophy that affects the corneal endothelium and/or the descemet membrane.
Identifier: DOID:0060443
Synonyms: dystrophy of corneal endothelium; endothelial dystrophy
Parent terms: is a corneal dystrophy
Child terms with annotated genes: congenital hereditary endothelial dystrophy of cornea (1); Fuchs' endothelial dystrophy (1)
